Disease: quadriplegia
Species: Rattus norvegicus
Database: Rat Genome Database disease ontology annotations
Description: Severe or complete loss of motor function in all four limbs which may result from BRAIN DISEASES; SPINAL CORD DISEASES; PERIPHERAL NERVOUS SYSTEM DISEASES; NEUROMUSCULAR DISEASES; or rarely MUSCULAR DISEASES. The locked-in syndrome is characterized by quadriplegia in combination with cranial muscle paralysis. Consciousness is spared and the only retained voluntary motor activity may be limited eye movements. This condition is usually caused by a lesion in the upper BRAIN STEM which injures the descending cortico-spinal and cortico-bulbar tracts.
Identifier: DOID:12835
Synonyms: flaccid quadriplegia; Flaccid Tetraplegia; Paralysis, Spinal, Quadriplegic; Quadriparesis; Quadriplegias; Spastic Quadriplegia
Parent terms: is a central nervous system disease; is a Paralysis
Child terms with annotated genes: neurodevelopmental disorder with poor growth, spastic tetraplegia, and hearing loss (1); Ichthyosis, Spastic Quadriplegia, and Mental Retardation (1); Microcephaly with Spastic Quadriplegia (1)
Evidence codes: ISO sequence orthology

Genes annotated directly (12):
- Atp1a3 (ATPase Na+/K+ transporting subunit alpha 3): ISO from ClinVar PMID:15260953
- Idh3g (isocitrate dehydrogenase (NAD(+)) 3 non-catalytic subunit gamma): ISO from ClinVar PMID:25741868
- Il6 (interleukin 6): susceptibility, ISO PMID:23415255
- Mecp2 (methyl CpG binding protein 2): ISO from ClinVar PMID:10767337
- Mipep (mitochondrial intermediate peptidase): ISO from ClinVar PMID:25741868
- Nfix (nuclear factor I X): ISO from ClinVar PMID:25741868
- Pmp22 (peripheral myelin protein 22): ISO from CTD PMID:12427913
- Rnaseh2b (ribonuclease H2, subunit B): ISO from ClinVar PMID:16845400
- Sart3 (spliceosome associated factor 3, U4/U6 recycling protein): ISO from ClinVar PMID:37296101
- Tbcd (tubulin folding cofactor D): ISO from CTD PMID:27666370
- Tubb2a (tubulin, beta 2A class IIa): ISO from ClinVar PMID:25741868
- Ubr5 (ubiquitin protein ligase E3 component n-recognin 5): ISO from ClinVar PMID:25741868

Genes annotated directly: ISO from ClinVar (5):
- Fitm2 (fat storage-inducing transmembrane protein 2)
- Slc1a4 (solute carrier family 1 member 4)
- Pik3ca (phosphatidylinositol-4,5-bisphosphate 3-kinase, catalytic subunit alpha)
- Col4a1 (collagen type IV alpha 1 chain)
- Adar (adenosine deaminase, RNA-specific)

Further genes annotated to more specific terms (3):
Pcdh12, Elovl4, Psmc1
